Organism: Macaca mulatta
Source: Gene Ontology annotations
Aspect: molecular function
Evidence codes: IEA electronic annotation

Genes annotated directly (2):
- MINDY2 (MINDY lysine 48 deubiquitinase 2): enables, IEA
- UBXN1 (UBX domain protein 1): enables, IEA

GO term: K6-linked polyubiquitin modification-dependent protein binding
Binding to a protein upon poly-ubiquitination formed by linkages between lysine residues at position 6 in the target protein.
Identifier: GO:0071796
Parent terms: is a polyubiquitin modification-dependent protein binding
